# acvr2b

Organism: Homo sapiens
Source: Harmonizome dataset GeneRIF Biological Term Annotations
Set type: biological term
Association: gene-biological term associations from literature-supported statements describing functions of genes
Measurement: association by literature curation

activin A receptor, type IIB. Activins are dimeric growth and differentiation factors which belong to the transforming growth factor-beta (TGF-beta) superfamily of structurally related signaling proteins. Activins signal through a heteromeric complex of receptor serine kinases which include at least two type I (I and IB) and two type II (II and IIB) receptors. These receptors are all transmembrane proteins, composed of a ligand-binding extracellular domain with cysteine-rich region, a transmembrane domain, and a cytoplasmic domain with predicted serine/threonine specificity. Type I receptors are essential for signaling; and type II receptors are required for binding ligands and for expression of type I receptors. Type I and II receptors form a stable complex after ligand binding, resulting in phosphorylation of type I receptors by type II receptors. Type II receptors are considered to be constitutively active kinases. This gene encodes activin A type IIB receptor, which displays a 3- to 4-fold higher affinity for the ligand than activin A type II receptor. [provided by RefSeq, Jul 2008] (NCBI Entrez Gene Database, 93)

Genes (2):
FST, ACVR2B
